ETV1 (ETS variant transcription factor 1) (part 1 of 4)
Homo sapiens, UniBind robust binding sites

Method: ChIP-seq peaks with a well-placed motif match, within 1000 bases of a transcription start site; from most of the collection's experiments

Genes with a site, most supported first (11020):
PLEKHN1, ACAP3, PUSL1, AURKAIP1, SSU72, SSU72-AS1, MIB2, CDK11B, FO704657.1, CDK11A, ENSG00000227775, FAAP20, AL590822.1, SKI, LOC124903824, MORN1, RER1, CEP104, DFFB, ACOT7, PLEKHG5, PARK7, RERE, LZIC, NMNAT1,
AL357140.2, SZRD1, NECAP2, RNU1-2, RCC2, ENSG00000290096, MUL1, USP48, LINC00339, LINC01635, ENSG00000289694, ELOA, LYPLA2, PNRC2, RSRP1, AL031432.3, ENSG00000289452, ARID1A, ENSG00000290006, PIGV, MED18, TAF12, ENSG00000229388, AL360012.1, RNU11,
Y_RNA, SRSF4, PTP4A2, LOC128031832, TXLNA, S100PBP, YARS1, TRIM62, NCDN, KIAA0319L, AGO3, LSM10, MEAF6, YRDC, C1orf122, MTF1, SF3A3, AKIRIN1, NDUFS5, CAP1, ZMPSTE24, ENSG00000259943, ZFP69B, P3H1, MED8,
SZT2, IPO13, ENSG00000288573, DYNLT4, BTBD19, ENSG00000290041, NASP, TMEM69, LINC00853, ENSG00000225506, STIL, NRDC, ZFYVE9, ECHDC2, CPT2, CZIB, CZIB-DT, MAGOH, MAGOH-DT, NDC1, USP24, JUN, LOC101926907, ENSG00000290013, TM2D1,
USP1, ITGB3BP, EFCAB7, LEPR, LEPROT, DNAI4, MIER1, ENSG00000289394, SERBP1, GNG12-AS1, ANKRD13C, ANKRD13C-DT, LRRIQ3, FPGT, FPGT-TNNI3K, ZZZ3, USP33, SPATA1, GNG5, DR1, ENSG00000223745, RWDD3, RWDD3-DT, TRMT13, SASS6,
EXTL2, SLC30A7, SLC25A24, AL359258.2, ENSG00000280186, PRPF38B, ENSG00000290126, TAF13, AL356488.2, SCARNA2, PSRC1, GNAI3, ENSG00000290117, GSTM4, CEPT1, DRAM2, DDX20, LOC101928718, ST7L, CAPZA1, RHOC, DCLRE1B, AP4B1, HIPK1, HIPK1-AS1,
NRAS, SIKE1, SEC22B, RNVU1-14, AC245014.3, ENSG00000244619, CHD1L, MCL1, LOC107985203, CDC42SE1, MLLT11, LYSMD1, ENSG00000163156, VPS72, ZNF687, ZNF687-AS1, PSMB4, C2CD4D, THEM4, S100A10, S100A2, SLC39A1, AL358472.4, UBE2Q1, SHC1,
CKS1B, SLC50A1, FDPS, RXFP4, TMEM79, SMG5, ENSG00000289593, METTL25B, ISG20L2, MRPL24, ETV3, PEA15, COPA, NCSTN, PFDN2, NIT1, DEDD, UFC1, NDUFS2, SDHC, ENSG00000289141, AL592295.4, AL592295.5, C1orf226, NUF2,
RGS5, LOC127814295, ALDH9A1, ENSG00000215838, POGK, RPS17P6, POU2F1, ENSG00000272205, TIPRL, BLZF1, NME7, FIRRM, METTL18, SCYL3, GORAB, GORAB-AS1, PRRC2C, KLHL20, ZBTB37, GAS5, C1orf220, TOR1AIP1, AL353708.3, STX6, SMG7-AS1,
SMG7, IVNS1ABP, ENSG00000273004, GS1-204I12.4, TPR, ODR4, RO60, UCHL5, KIF14, DDX59, DDX59-AS1, CAMSAP2, ENSG00000228288, AC098934.4, RABIF, ZC3H11A, ZBED6, PPP1R15B, ENSG00000288934, MDM4, LEMD1, ELK4, SLC45A3, C1orf74, UTP25,
RCOR3, LINC00467, ENSG00000287033, SMYD2, GPATCH2, SPATA17, RRP15, DUSP10, MIA3, TMEM63A, PYCR2, ENSG00000255835, SDE2, ENSG00000289341, PARP1, LOC124904530, COQ8A, CDC42BPA, JMJD4, SNAP47, ARF1, GUK1, RNA5SP18, TAF5L, URB2,
TSNAX, TSNAX-DT, TSNAX-DISC1, ENSG00000287856, PCNX2, ENSG00000251508, LINC01132, RBM34, ENSG00000289114, MTR, CHRM3-AS2, DESI2, COX20, BX323046.2, HNRNPU, BX323046.1, AHCTF1, ZNF670-ZNF695, ZNF670, ZNF669, ENSG00000290683, ZNF496, ZNF496-DT, ENSG00000289728, SH3BP5L,
MIR3124, ZNF692, ZNF692-DT, PFKP, TAF3, CDC123, NUDT5, DCLRE1C, MEIG1, PTER, AL158211.3, ENSG00000279029, ACBD5, AL160291.1, CCDC7, ENSG00000286409, ITGB1, ITGB1-DT, CREM, CSGALNACT2, CSGALNACT2-DT, HNRNPF, ASAH2B, AL589794.2, CSTF2T,
TFAM, AC022387.2, HERC4, ATAD1, CFL1P1, STAMBPL1, TNKS2, TNKS2-DT, BTAF1, KIF11, PAWRP1, TCTN3, ENTPD1-AS1, ZNF518A, AC021037.1, TM9SF3, ARHGAP19, ARHGAP19-SLIT1, R3HCC1L, ERLIN1, KAZALD1-DT, KAZALD1, ENSG00000288844, NPM3, NFKB2,
TRIM8, ENSG00000273485, ITPRIP, SHOC2, BBIP1, ZDHHC6, VTI1A, BAG3, INPP5F, SEC23IP, WDR11, WDR11-DT, ATE1, NSMCE4A, C10orf88, BUB3, BCCIP, UROS, GLRX3, RPLP2, TSPAN4, TSSC4, ZBED5, ZBED5-AS1, SAAL1,
ENSG00000255254, TSG101, ENSG00000289499, UEVLD, PRMT3, LINC02742, TRIM44, ACCS, SLC35C1, ZNF408, ARHGAP1, SLC39A13, SLC39A13-AS1, CELF1, KBTBD4, NDUFS3, MTCH2, CLP1, SELENOH, ENSG00000254732, LPXN, TMEM138, CYB561A3, FTH1, ENSG00000279491,
MTA2, ROM1, EML3, B3GAT3, SNORA57, CSKMT, ENSG00000255432, C11orf98, UBXN1, TTC9C, HNRNPUL2, HNRNPUL2-BSCL2, TMEM179B, AP001160.3, TMEM223, MIR6514, COX8A, ENSG00000256100, OTUB1, TRPT1, NUDT22, FKBP2, LOC114841035, PPP1R14B, PPP1R14B-AS1,
EHD1, VPS51, SYVN1, CAPN1, CAPN1-AS1, CDC42EP2, ENSG00000289259, ENSG00000289883, ZNRD2, ENSG00000260233, ENSG00000290026, SIPA1, AP5B1, CFL1, MUS81, FIBP, BANF1, EIF1AD, SF3B2, RAB1B, ENSG00000254762, ANKRD13D, AP001885.2, POLD4, AP003419.2,
PPP1CA, CORO1B, TCIRG1, ENSG00000289908, C11orf24, LOC105369363, IGHMBP2, MRPL21, CTTN, ENSG00000246889, RNF121, XNDC1N, XNDC1N-ZNF705EP-ALG1L9P, NUMA1, LRRC51, LRTOMT, LAMTOR1, ARAP1, FCHSD2, RPS3, SNORD15A, INTS4, TMEM126A, TAF1D, BKGD,
ENSG00000284057, MED17, MTMR2, YAP1, YAP1-DT, ATM, FDX1, BUD13, BUD13-DT, CEP164, AP000892.1, ARCN1, RPS25, TRAPPC4, ENSG00000283704, HMBS, HSPA8, AP000926.2, VWA5A, MSANTD2, MSANTD2-AS1, ROBO3, ST3GAL4, PRDM10, PRDM10-DT,
KDM5A, CCDC77, RAD52, CRACR2A, ENSG00000283138, PARP11, LTBR, NCAPD2, MRPL51, GAPDH, ENSG00000255966, ING4, AC125494.1, ZNF384, ENSG00000289303, C12orf57, RNU7-1, U47924.2, EMG1, PHB2, ENSG00000290146, PEX5, AC018653.1, PHC1, AC006581.2,
LOC105369728, ENSG00000291107, ETV6, MANSC1, CREBL2, RPL37AP9, H4C16, AC022509.4, TM7SF3, CAPRIN2, LINC00941, AC010198.1, BICD1, BICD1-AS1, ALG10, ALG10B, YAF2, PPHLN1, TWF1, ENSG00000289229, ARID2, SLC38A1, AMIGO2, SENP1, PFKM,
ZNF641, AC090115.1, CCNT1, PRKAG1, KMT2D, ENSG00000258017, TUBA1C, ENSG00000258101, TMBIM6, BCDIN3D, CERS5, ATF1, TFCP2, SMAGP, ATG101, KRT80, KRT8, KRT18, IGFBP6, MAP3K12, ATP5MC2, CISTR, HOTAIR, ENSG00000273046, SMUG1,
BLOC1S1, ENSG00000258311, CD63, CD63-AS1, DNAJC14, TMEM198B, PYM1, IKZF4, RPS26, AC034102.3, AC034102.6, MYL6B, SMARCC2, AC073896.4, NAB2, R3HDM2, R3HDM2-DT, ARHGAP9, MARS1, CTDSP2, MIRLET7IHG, AC048341.2, MIRLET7I, LINC01465, XPOT,
TBK1, AC135279.4, LLPH, LLPH-DT, MDM2, CPSF6, CCT2, MIR3913-1, MIR3913-2, BEST3, CNOT2, PRANCR, ENSG00000258128, DUSP6, UBE2N, CRADD, PGAM1P5, CDK17, IKBIP, ACTR6, DRAM1, UQCC6, APPL2, AC078874.1, RIC8B,
ENSG00000257545, PRDM4, UNG, GIT2, ARPC3, ATXN2, ATXN2-AS, BRAP, ACAD10, RPL6, PTPN11, RBM19, GCN1, DYNLL1, SRSF9, ORAI1, RHOF, AC084018.1, VPS37B, ABCB9, OGFOD2, ENSG00000256028, KMT5A, TMED2, ENSG00000247373,
DDX55, SCARB1, SFSWAP, PGAM5, GOLGA3, CHFR, ENSG00000236617, ZNF26, IFT88, LOC105370103, LATS2, MICU2, PARP4, CPAP, RPL21, ENSG00000234772, ENSG00000275294, PAN3, POMP, ENSG00000289569, LINC02343, MRPS31, CCDC122, LACC1, TPT1,
ENSG00000170919, COG3, TRIM13, MIR3613, WDFY2, MRPS31P5, VPS36, PCDH9, DIS3, PIBF1, COMMD6, CLN5, ENSG00000283208, NDFIP2, NDFIP2-AS1, SPRY2, TGDS, FARP1, STK24, ENSG00000224418, PCCA, ENSG00000274605, BIVM, BIVM-ERCC5, ERCC5,
LIG4, ABHD13, CARS2, ING1, ARHGEF7, AL353704.1, TUBGCP3, ADPRHL1, CDC16, CHAMP1, TEP1, ENSG00000259003, ENSG00000259054, ACIN1, C14orf119, NRL, DCAF11, IPO4, AL136295.17, GMPR2, NEDD8, NEDD8-MDP1, TINF2, ENSG00000289979, KHNYN,
CBLN3, PPP2R3C, PRORP, ENSG00000258790, DNAAF2, KLHDC2, ENSG00000214900, SOS2, DDHD1, DDHD1-DT, GMFB, AP5M1, EXOC5, ARID4A, PSMA3-AS1, DHRS7, SGPP1, CHURC1-FNTB, CHURC1, ZFP36L1, ENSG00000289626, ACTN1, DCAF5, SLC39A9, ERH,
EIF2B2, IRF2BPL, AC007686.3, LINC02288, TMED8, SAMD15, GTF2A1, GTF2A1-AS1, TTC8, HSP90AA1, RCOR1, ENSG00000279140, CLBA1, NIPA1, MKRN3, AVEN, EMC7, PGBD4, EMC4, NOP10, NUTM1, LINC01852, SPRED1, THBS1, EIF2AK4,
INAFM2, CCDC32, KNL1, RAD51, RAD51-AS1, ENSG00000251161, UBR1, TMEM62, TUBGCP4, ZSCAN29, EIF3J-DT, SPG11, BLOC1S6, ENSG00000260170, GALK2, COPS2, ENSG00000259467, GABPB1, ENSG00000244879, GABPB1-IT1, USP8, TRPM7, LOC128092252, SPPL2A, AP4E1,
ENSG00000273674, PIGB, PIGBOS1, NEDD4, MINDY2, MINDY2-DT, SLTM, BNIP2, ENSG00000259238, ICE2, RORA-AS1, TPM1, ENSG00000259498, RPS27L, PPIB, PLEKHO2, ENSG00000249240, PDCD7, CLPX, DPP8, SLC24A1, INTS14, AAGAB, IQCH, FEM1B,
ENSG00000260657, TLE3, PKM, ARIH1, ENSG00000261423, STOML1, SEMA7A, UBL7, UBL7-DT, ARID3B, CLK3, AC100835.1, MAN2C1, ENSG00000260274, AC105137.2, SNUPN, LOC101929408, HMG20A, CIB2, ADAMTS7, ST20-MTHFS, ENSG00000259642, ENSG00000288604, ZFAND6, ENSG00000277782,
TLNRD1, AP3B2, RAMAC, C15orf40, ENSG00000288850, BTBD1, MIR4515, UBE2Q2P1, LINC00933, WDR73, NMB, ENSG00000291212, ISG20, POLG, POLG-DT, RN7SL346P, GDPGP1, CIB1, ENSG00000284626, NGRN, ENSG00000275674, AC106028.2, AC106028.4, CHD2, MIR3175,
IGF1R, ENSG00000259424, MEF2A, SNRPA1, SNRPA1-DT, TM2D3, ENSG00000289028, MPG, PGAP6, RPL23AP5, RHOT2, JMJD8, WDR24, Z92544.2, ANTKMT, UBE2I, AC120498.9, MAPK8IP3, MRPS34, EME2, TBL3, ENSG00000277602, NHERF2, NTHL1, TSC2,
TRAF7, SNORD60, SNHG19, ENSG00000281010, ECI1, KCTD5, ENSG00000279901, LOC101929566, PAQR4, TNFRSF12A, CLDN6, ZNF263, TIGD7, ZNF75A, NAA60, ENSG00000263212, SLX4, LINC01569, HAPSTR1, EMP2, ZC3H7A, AC010654.1, GSPT1, REXO5, ERI2,
LDAF1, DNAH3, METTL9, EEF2K, NDUFAB1, PALB2, DCTN5, AC133552.5, ZKSCAN2, ZKSCAN2-DT, XPO6, SH2B1, TUFM, AC133550.3, RABEP2, HIRIP3, INO80E, ALDOA, AC093512.1, YPEL3, YPEL3-DT, CD2BP2, ENSG00000260219, DCTPP1, SEPHS2,
FBRS, MIR762HG, MIR4519, ZNF668, ZNF646, LONP2, USB1, ZNF319, SETD6, ENSG00000289004, ENSG00000260851, ATP6V0D1, ATP6V0D1-DT, RIPOR1, CENPT, NUTF2, SLC7A6, PDF, NIP7, COG8, TERF2, NFAT5, MIR1538, NQO1, NQO1-DT,
WWP2, EXOSC6, COG4, SF3B3, CMTR2, LOC102723786, LINC01572, RFWD3, TMPOP2, MLKL, ADAT1, MON1B, DYNLRB2, ENSG00000259867, HSBP1, CDH13-AS2, ENSG00000288849, TAF1C, GSE1, COX4I1, EMC8, FBXO31, MAP1LC3B, ZC3H18, ENSG00000289151,
APRT, ANKRD11, ANKRD11-AS2, SPATA2L, MC1R, MYO1C, OVCA2, AC090617.10, NCBP3, MINK1, PFN1, ZNF594, ZNF594-DT, DERL2, MIS12, TXNDC17, KIAA0753, LOC122526780, BACC1, PHF23, ELP5, CTDNEP1, GPS2, KCTD11, EIF4A1,
ENSG00000264772, SNORA48, MPDU1, MPDU1-AS1, ENSG00000288748, ENSG00000288929, CYB5D1, NAA38, MIR4521, LINC00324, SCO1, ADPRM, COX10, COX10-DT, NCOR1, PIGL, COPS3, PEMT, AC020558.1, SMCR8, TOP3A, SACK1G, ALDH3A2, AKAP10, MAP2K3,
RPL23A, SNORD42B, NEK8, TRAF4, AC010761.2, FLOT2, AC024267.6, LOC101927018, SSH2, TEFM, NF1, MIR4733HG, MIR4733, RAD51D, LASP1, STARD3, GRB7, RARA, SMARCE1, AC073508.3, KRT15, EIF1, P3H4, FKBP10, NKIRAS2,
DNAJC7, RAB5C, ENSG00000267261, ENSG00000267658, GHDC, CAVIN1, NAGLU, ENSG00000266929, MLX, PSMC3IP, AC067852.5, VPS25, BECN1, PSME3, MIR6781, RPL27, DHX8, ETV4, ATXN7L3, ENSG00000233483, ENSG00000267278, LRRC46, MRPL10, HOXB13, UBE2Z,
ENSG00000248278, SNF8, ENSG00000289021, PPP1R9B, SPATA20, AC005920.1, AC005920.3, NME1-NME2, NME1, CUEDC1, MTMR4, ENSG00000289147, SMG8, CLTC, AC091271.1, USP32, MARCHF10-AS1, DCAF7, ENSG00000288894, PSMC5, FTSJ3, ERN1, ENSG00000289957, POLG2, DDX5,
CEP95, AMZ2P1, PSMD12, VCF1, MTNAP1, CDC42EP4, RPL38, NT5C, ENSG00000279035, MIF4GD, MIF4GD-DT, CASKIN2, TSEN54, WBP2, MRPL38, UBALD2, JMJD6, METTL23, SEC14L1, SNHG20, SCARNA16, MIR6516, TMC6, ENSG00000267737, PGS1,
CCDC40, TBC1D16, RNF213, ENDOV, RNF213-AS1, AC120024.1, SLC38A10, TMEM105, AC110285.5, ACTG1, ENSG00000289182, FAAP100, ARHGDIA, ANAPC11, ALYREF, CYBC1, AC132938.6, WDR45B, ENSG00000279613, FN3KRP, ENSG00000263063, MYL12A, AP005329.3, MYL12B, MYL12-AS1,
AP001025.1, TGIF1, ANKRD12, NDUFV2-AS1, SEH1L, ESCO1, SNRPD1, ZNF24, INO80C, ENSG00000267140, ENSG00000289891, RMP24, ENSG00000278986, ARK2N, C18orf32, AC100778.3, MIR1539, ELAC1, ENSG00000267699, POLI, ENSG00000277324, AC090409.1, KDSR, KDSR-DT, VPS4B,
SERPINB8, LOC105372165, ZNF407, ZNF407-AS1, PTGR3, TPGS1, PTBP1, SBNO2, MIDN, CIRBP, C19orf25, TLE5, FZR1, SIRT6, ANKRD24, SH3GL1, UBXN6, AC011498.1, DPP9, MIR7-3HG, CATSPERD, LONP1, GPR108, MIR6791, TRIP10,
ZNF557, MBD3L3, ENSG00000267986, ZNF558, MBD3L1, AC008734.2, ZNF121, ZNF561, ZNF561-AS1, ZNF562, FBXL12, EIF3G, DNMT1, ICAM1, TYK2, SMARCA4, PRKCSH, ODAD3, ZNF69, ZNF700, ENSG00000267179, ENSG00000257355, ZNF878, ZNF20, ZNF791,
ZNF490, WDR83OS, ENSG00000269590, DHPS, ENSG00000285589, JUNB, TRMT1, STX10, IER2, PODNL1, DCAF15, IL27RA, AC022098.2, ADGRL1-AS1, ADGRE5, GIPC1, DNAJB1, SYDE1, AP1M1, AC020911.3, C19orf44, CALR3, CHERP, AC008764.6, NWD1,
USE1, ARRDC2, GDF15, KXD1, UBA52, REX1BD, HOMER3, ENSG00000269019, TSSK6, NDUFA13, ENSG00000258674, ATP13A1, ZNF101, LINC00662, LINC02987, C19orf12, ENSG00000289030, DPY19L3, DPY19L3-DT, ENSG00000289378, KCTD15, FXYD3, COX6B1, PROSER3, ENSG00000280194,
ENSG00000288919, ZFP36, MIR4530, PLEKHG2, SERTAD1, AC010271.2, COQ8B, AXL, HNRNPUL1, TMEM91, TGFB1, ARHGEF1, ZNF575, ZNF45, ZNF223, ZNF225-AS1, ZNF225, ZNF226, AC138470.2, ZNF112, BCL3, CLPTM1, ERCC1, VASP, PRKD2,
ZC3H4, LOC124904731, CCDC9, AC008532.1, DHX34, ENSG00000288827, BICRA, AC010519.1, BICRA-AS2, ODAD1, CYTH2, LOC105372430, PPP1R15A, RPS11, PRRG2, NOSIP, PRR12, RRAS, PNKP, NR1H2, CTU1, CLDND2, ENSG00000269403, MYADM, ENSG00000228323,
AC010327.5, AC010327.7, ZNF628, ENSG00000269859, ZNF524, FIZ1, ZNF865, ZNF581, ZNF580, U2AF2, EPN1, AC008735.2, ZNF787, ZNF470, ZNF470-DT, ZNF460, ZNF460-AS1, ZNF549, ZNF256, LOC124904784, ZNF274, ERVK3-1, ZNF497, ENSG00000252211, ENSG00000268230,
ENSG00000269054, ZNF837, ZNF446, AC012313.7, ZBTB45, CHMP2A, ENSG00000267858, AC144450.1, TRAPPC12, RNASEH1, RNASEH1-DT, ENSG00000286905, RPS7, LOC124907726, ADAM17, ENSG00000271855, TAF1B, RRM2, PDIA6, FLJ33534, CIMIP5, ROCK2, SMC6, GEN1, PUM2,
SF3B6, FAM228B, TMEM214, OST4, GTF3C2, GTF3C2-AS2, SPAST, BIRC6, CDC42EP3, HNRNPLL, AC010883.3, PRKCE, RHOQ, ATP6V1E2, FOXN2, LOC105374593, ERLEC1, ENSG00000115239, ACYP2, ENSG00000289065, RPS27A, CLHC1, MTIF2, FANCL, AC007250.1,
PUS10, PEX13, AHSA2P, USP34, USP34-DT, UGP2, ENSG00000288932, ACTR2, ENSG00000273763, SPRED2, LOC105369167, ANXA4, PCBP1-AS1, PCBP1, C2orf42, SNRPG, TGFA, TPRKB, DGUOK, ENSG00000257800, RTKN, MRPL53, AUP1, HTRA2, HK2,
USP39, C2orf68, CHMP3, THNSL2, SNRNP200, KANSL3, UNC50, COA5, ENSG00000289077, NPAS2, LIMS1, SEPTIN10, SOWAHC, AC017002.6, CHCHD5, SLC35F5, ACTR3, AC110769.2, EPB41L5, TMEM185B, RALB, CLASP1, NIFK-AS1, WDR33, UGGT1,
ENSG00000289982, DARS1, DARS1-AS1, STAM2, AC079790.2, NR4A2, PKP4-AS1, PSMD14, PSMD14-DT, NFE2L2, RBM45, CWC22, UBE2E3, ENSG00000236153, ITPRID2, ENSG00000260742, OSGEPL1, OSGEPL1-AS1, GLS, AC005540.1, STAT1, MOB4, HSPD1, SGO2, BZW1,
BZW1-AS1, NIF3L1, PPIL3, CFLAR, ABI2, NDUFS1, EEF1B2, METTL21A, PIKFYVE, XRCC5, ARPC2, STK16, GLB1L, CHPF, TMEM198, STK11IP, TRIP12, FBXO36, CAB39, ARMC9, ATG16L1, USP40, HJURP, ASB1, AC016999.1,
AC093585.1, MTERF4, ENSG00000289253, ZCCHC3, TRIB3, RBCK1, PSMF1, AL110114.1, FKBP1A, ENSG00000274322, MIR6869, STK35, SNRPB, UBOX5, FASTKD5, ITPA, ENSG00000289494, PANK2, ENSG00000229539, PRNP, TMEM230, AL158042.1, SNRPB2, AL034428.1, BFSP1,
SNX5, MGME1, ZNF133, CST3, HM13-AS1, BCL2L1, XKR7, RALY, RALY-AS1, EIF2S2, AHCY, DYNLRB1, GGT7, MYH7B, GSS, EDEM2, ENSG00000235214, EIF6, SCAND1, AL035420.1, NORAD, AAR2, TGIF2, DLGAP4-AS1, MANBAL,
TTI1, RPRD1B, SNHG17, TTPAL, YWHAB, AL008725.1, STK4, STK4-DT, SYS1, SYS1-DBNDD2, DNTTIP1, WFDC3, ACOT8, ZSWIM3, ZNF335, SLC35H1, LOC124904917, TP53RK, ENSG00000271784, ENSG00000289848, NCOA3, ARFGEF2, DDX27, KCNB1, SLC9A8,
UBE2V1, RIPOR3-AS1, ADNP, ZFP64, STX16, STX16-NPEPL1, LSM14B, ENSG00000289236, PSMA7, SS18L1, MTG2, ENSG00000289537, ADRM1, MIR124-3, STMN3, TPD52L2, ENSG00000268858, ENSG00000290226, ATP5PF, GABPA, ENSG00000156273, CFAP298, CFAP298-TCP10L, RCAN1, HLCS,
HLCS-AS1, VPS26C, AP001412.1, BRWD1, ENSG00000255568, TRAPPC10, MCM3AP, YBEY, BCL2L13, PEX26, AC016027.1, ENSG00000288683, HIRA, MRPL40, SNAP29, PI4KA, THAP7, THAP7-AS1, YDJC, PPM1F, ENSG00000224086, TOP3B, ENSG00000233720, SNRPD3, GUCD1,
GGT1, Z99774.1, MIATNB, ENSG00000275942, ENSG00000276991, CCDC117, SEC14L2, RNF185, MIR3928, PATZ1, ENSG00000213888, EIF3D, GGA1, LGALS1, CSNK1E, TOMM22, ENSG00000228274, ATF4, RPS19BP1, EP300, MIR1281, PACSIN2, LOC730668, ENSG00000197182, GTSE1,
GTSE1-DT, LINC00898, EPIC1, MIR6821, DENND6B, THUMPD3, AC026191.1, SETD5, THUMPD3-AS1, OGG1, TADA3, ARPC4, ARPC4-TTLL3, RPUSD3, JAGN1, TATDN2, ENSG00000272410, ENSG00000289763, VGLL4, RPL32, XPC, LSM3, SLC6A6, CCDC174, NR2C2,
FGD5-AS1, RBSN, ENSG00000289750, TBC1D5, LOC105376975, KAT2B, CMTM7, CNOT10, GORASP1, TTC21A, LOC105377035, CTNNB1, ULK4, ENSG00000186448, ENSG00000233509, SACM1L, ENSG00000230530, KIF9, KLHL18, CAMP, PLXNB1, SLC25A20, ARIH2, ARIH2OS, DALRD3,
NDUFAF3, MIR191, USP19, LAMB2, USP4, GPX1, RHOA, TCTA, ENSG00000290318, APEH, RBM6, MIR5787, GNAI2, LINC03143, HEMK1, MAPKAPK3, ABHD14B, ENSG00000272762, ACY1, RPL29, POC1A, GLYCTK, TKT, TASOR, ARF4,
ENSG00000272146, DENND6A, DENND6A-DT, PTPRG, ATXN7, SCAANT1, PSMD6, EOGT, ENSG00000244513, NSUN3, DHFR2, CPOX, SENP7, RPL24, ENSG00000244119, SLC35A5, ATG3, RMP64, NEPRO-AS1, ZDHHC23, AC128687.2, TMEM39A, POGLUT1, WDR5B, ENSG00000242531,
WDR5B-DT, KPNA1, LOC107984000, ABTB1, RUVBL1, RPN1, ISY1, ISY1-RAB43, ENSG00000288996, RPL32P3, AMOTL2, ANAPC13, CEP63, ENSG00000288700, PIK3CB, MRPS22, RASA2, ATR, U2SURP, U2SURP-AS1, WWTR1, WWTR1-AS1, SIAH2, ENSG00000289005, MBNL1,
MBNL1-AS1, P2RY1, SLC33A1, ENSG00000284952, LOC105374174, TIPARP, LINC00886, ENSG00000240875, CCNL1, AC092944.1, KPNA4, KRT8P12, PDCD10, SERPINI1, RPL22L1, TNIK, ENSG00000279673, ECT2, C3orf70, TRA2B, EIF4A2, AC112907.3, LPP, LPP-AS2, CCDC50,
LINC02026, ENSG00000289385, ATP13A3, ENSG00000233058, RNF168, ENSG00000232065, NCBP2, NCBP2AS2, RNF4, SH3BP2, SLC75A1, ENSG00000249673, TMEM128, ENSG00000289032, TBC1D14, SH3TC1, ACOX3, TRMT44, WDR1, BOD1L1, MIR5091, ZBED11, ENSG00000288606, NCAPG, DCAF16,
ANAPC4, PGM2, UGDH, UGDH-AS1, SMIM14, SMIM14-DT, N4BP2, ENSG00000205794, TMEM33, ENSG00000249771, SCFD2, CHIC2, TMEM165, SRD5A3-AS1, CEP135, EXOC1-AS1, REST, UBA6, UBA6-DT, UTP3, GRSF1, ANKRD17, ANKRD17-DT, CXCL8, NUP54,
ENSG00000286074, CCNI, ENSG00000289496, MRPL1, PLAC8, PKD2, AC131944.1, SMARCAD1, SMARCAD1-DT, ADH5, LOC100507053, DNAJB14, UBE2D3, ENSG00000246560, MCUB, ZGRF1, LARP7, ANXA5, PLK4, ELF2, ENSG00000151611, AC097372.1, RPS3A, AADAT, SPCS3,
SPCS3-AS1, ENSG00000289149, DCTD, CDKN2AIP, IRF2, IRF2-DT, AC099343.4, CASP3, PRIMPOL, SNX25, CFAP97, CYP4V2, FLJ38576, ENSG00000188002, SDHAP3, NSUN2, SRD5A1, LINC02236, CCT5, ATPSCKMT, ANKH, ENSG00000272057, GOLPH3, ENSG00000272086, TARS1,
ENSG00000249572, RAD1, BRIX1, NADK2, NIPBL, NIPBL-DT, ENSG00000250629, RPL37, AC008875.3, ANXA2R-AS1, TMEM267, AC114956.3, EMB, PARP8, ENSG00000289056, ITGA2, ITGA2-AS1, PDE4D, DEPDC1B, ENSG00000287434, SMIM15, ENSG00000251279, ZSWIM6, ENSG00000288936, KIF2A,
ERBIN, SREK1, AC025442.1, MAST4, ENSG00000229666, PIK3R1, AC093523.1, NSA2, GFM2, AP3B1, SERINC5, ENSG00000288741, AC026726.1, XRCC4, TMEM167A, AC123595.1, AC123595.2, MCTP1, RFESD, CAST, AC009126.1, LNPEP, FBXL17, ENSG00000286503, WDR36,
AC008572.1, PGGT1B, AC008494.3, ATG12, AP3S1, COMMD10, ENSG00000271918, SNX24, PHAX, SLC12A2, SLC12A2-DT, RAPGEF6, AC063976.1, RAD50, HSPA4, AC113410.4, VDAC1, AC008608.2, CDKL3, UBE2B, ENSG00000273345, JADE2, SAR1B, SEC24A, SMAD5,
ENSG00000289267, ETF1, ENSG00000289155, HSPA9, CTNNA1, CTNNA1-AS1, STING1, CYSTM1, WDR55, HARS2, HARS1, ARAP3, SPRY4, LINC01844, FBXO38, ENSG00000247199, GRPEL2, ENSG00000285736, HMGXB3, TIGD6, RPS14, RBM22, SLC36A1, MFAP3, FAM114A2,
UBLCP1, ENSG00000288764, MAT2B, PANK3, KIAA1191, NOP16, HIGD2A, FAF2, GRK6, PHYKPL, ZFP62, LINC01962, ENSG00000250222, TRIM41, MIR4638, RACK1, SNORD95, ENSG00000233937, EXOC2, ENSG00000271727, LINC01600, LINC02521, RIPK1, ENSG00000272277, AL138831.2,
ENSG00000288904, BLOC1S5, BLOC1S5-TXNDC5, PAK1IP1, C6orf52, TMEM14B, TMEM14B-DT, ENSG00000272162, AL022726.1, H4C3, H1-4, ENSG00000291338, H4C5, H4C8, ENSG00000289447, HCG11, HMGN4, LINC00240, ENSG00000287966, ZNF184, AL021918.5, ZNF165, AL121944.1, ENSG00000176933, MIR3934,
SNRPC, TAF11, OARD1, TOMM6, PEX6, GTPBP2, MAD2L1BP, EEF1A1, ENSG00000229862, SNX14, ORC3, RARS2, MAP3K7, NDUFAF4, COQ3, SNX3, ENSG00000286562, CD164, AL359711.2, EPB41L2, RPS12, SNORD101, TBPL1, LOC128092253, PPIL4,
ZBTB2, DCPH1, RMND1, MTRF1L, ARID1B, SYNJ2, WDR27, C6orf120, ENSG00000285733, PSMB1, TBP, INTS1, NUDT1, MRM2, ENSG00000286192, RNF216P1, RBAK, RBAK-RBAKDN, ACTB, RNF216, RAC1, ZDHHC4, INTS15, ARL4A, ETV1,
ITGB8, PALS2, HNRNPA2B1, SNX10, HOXA1, HOTAIRM1, ENSG00000276528, HOXA10, ENSG00000196295, GARS1, LSM5, AVL9, KBTBD2, SEPTIN7, SEPTIN7-DT, EPDR1, ENSG00000188185, CDK13, ENSG00000259826, COA1, DBNL, ENSG00000288746, NUDCD3, PURB, AC004854.2,
FASTKD4, HUS1, LOC100996437, TMEM248, POM121, NSUN5, BCL7B, ENSG00000225969, METTL27, LAT2, RFC2, RHBDD2, STYXL1, MDH2, PTPN12, PHTF2, TMEM60, DMTF1, DMTF1-AS1, DBF4, SLC25A40, ADAM22, GATAD1, TMBIM7P, ENSG00000231170,
ASNS, ARPC1B, PDAP1, BUD31, ZNF394, ZNF655, ENSG00000272647, ZSCAN25, MCM7, AP4M1, LAMTOR4, ENSG00000288976, TRAPPC14, MEPCE, PPP1R35, PPP1R35-AS1, SRRT, TRIM56, PLOD3, ZNHIT1, FIS1, ALKBH4, LRWD1, MIR5090, ORC5,
ENSG00000228393, CBLL1, CBLL1-AS1, TES, ENSG00000279086, WASL, WASL-DT, IMPDH1, TNPO3, TPI1P2, CEP41, LINC-PINT, CYREN, AC083862.3, LUC7L2, MKRN1, NDUFB2, NDUFB2-AS1, MRPS33, ZYX, FAM131B-AS2, TPK1, ZNF398, ZNF425, RN7SL521P,
LINC01003, PAXIP1, PAXIP1-DT, MSRA, ENSG00000260093, AC034111.2, MTMR9, AF131216.4, CTSB, TUSC3, CCAR2, RHOBTB2-AS1, TNFRSF10B, TNFRSF10B-AS1, CHMP7, LOXL2, DOCK5, ENSG00000287185, TRIM35, PTK2B, DUSP4, UBXN8, ERLIN2, LOC102723701, AP3M2,
AC103724.3, IKBKB, IKBKB-DT, SLC20A2, SMIM19, THAP1, ENSG00000286837, FNTA, AC064807.3, TCEA1, TGS1, TMEM68, RPS20, SNORD54, ENSG00000253603, UBXN2B, NSMAF, RRS1, RRS1-DT, MYBL1, RDH10-AS1, PEX2, ENSG00000288756, IMPA1, RMDN1,
OSGIN2, NBN, DECR1, PIP4P2, RBM12B, RBM12B-DT, RBM12B-AS1, VIRMA, VIRMA-DT, DPY19L4, NIPAL2, YWHAZ, KLF10, LOC101927245, SLC25A32, DCAF13, OXR1, EXT1, DSCC1, AC068228.3, FBXO32, TYW2, NDUFB9, TATDN1, PCAT2,
NDRG1, ENSG00000280326, PTK2, THEM6, LNCOC1, MINCR, PUF60, ENSG00000287222, PLEC, EXOSC4, AC109322.1, ENSG00000290230, GPAA1, SHARPIN, MAF1, FBXL6, SLC52A2, ADCK5, CPSF1, AC233992.3, PPP1R16A, ZNF34, ZNF7, COMMD5, ZNF250,
SMARCA2, PUM3, ENSG00000289552, RFX3, ENSG00000232104, ENSG00000288963, PLPP6, PLGRKT, GLDC, DMAC1, ZDHHC21, SAXO1, RRAGA, DENND4C, RPS6, MTAP, ENSG00000264545, CAAP1, IFT74, PLAA, IL11RA, ATOSB, RUSC2, CREB3, TLN1,
MIR6853, GBA2, RGP1, DCAF10, ENSG00000180071, ENSG00000204860, ENSG00000289159, TMC1, RFK, NAA35, TUT7, CKS2, SECISBP2, SPTLC1, IARS1, IPPK, MIRLET7A1HG, PTCH1, ERCC6L2-AS1, ERCC6L2, TSTD2, NCBP1, TBC1D2, AL359710.1, STX17,
ENSG00000255145, TEX10, MSANTD3, SMC2, DNAJC25, DNAJC25-GNG10, LRRC37A5P, SUSD1, ENSG00000225513, PTBP3, SNX30, SNX30-DT, PRPF4, CDC26, POLE3, C9orf43, RGS3, TMEM268, FBXW2, B3GALT9, PHF19, C5, CNTRL, GSN, ZBTB6,
MIR181A2HG, RABEPK, GAPVD1, LRSAM1, RPL12, NIBAN2, STXBP1, PTGES2, PTGES2-DT, GLE1, LRRC8A, KYAT1, SH3GLB2, PTPA, AL161785.2, ENSG00000204055, LINC01503, ASB6, TOR1A, PRRC2B, SETX, GTF3C4, DDX31, SURF6, VAV2,
RNU6ATAC, RXRA, MIR4669, PMPCA, ENTR1, SEC16A, C9orf163, FBXW5, C8G, ENSG00000148362, TUBB4B, EXD3, NOXA1, SHROOM2, TCEANC, GEMIN8, AP1S2, PPEF1, SAT1, SAT1-DT, LOC127933115, TAB3, MED14, ENSG00000234636, USP9X,
DDX3X, FTSJ1, RBM3, AC115618.1, PRAF2, WDR45, ENSG00000288053, ENSG00000289245, CCDC22, ENSG00000230216, SMC1A, RIBC1, LAS1L, IGBP1, TAF1, PIN4, PGK1, ATP7A, ENSG00000248503, CSTF2, CLDN2, ALG13, GLUD2, RTL8A, BCAP31,
ABCD1, IRAK1, MIR718, RPL10, AC245140.2, IKBKG, G6PD, FUNDC2, ENSG00000272438, SAMD11, NOC2L, ISG15, AL645608.1, AGRN, RNF223, C1orf159, UBE2J2, INTS11, CPTP, DVL1, CCNL2, MRPL20-AS1, MRPL20, FNDC10, ENSG00000286989,
AL691432.2, GNB1, GNB1-DT, PEX10, ARHGEF16, MEGF6, TPRG1L, AL513320.1, WRAP73, GFOD3P, SMIM1, LRRC47, C1orf174, LINC01134, RNF207, ENSG00000226944, ICMT, ICMT-DT, AL031848.2, HES2, NOL9, TAS1R1, ZBTB48, KLHL21, VAMP3,
ENSG00000232912, ENO1, ENO1-AS1, GPR157, ENSG00000289914, H6PD, SPSB1, TMEM201, PIK3CD-AS2, CTNNBIP1, PGD, PEX14, TARDBP, SRM, EXOSC10, ENSG00000230337, MTOR, UBIAD1, DISP3, MAD2L2, CLCN6, MTHFR, KIAA2013, PLOD1, MFN2,
AL096840.2, VPS13D, DHRS3, AC254633.1, ENSG00000288927, PRDM2, KAZN, TMEM51, TMEM51-AS1, FHAD1, EFHD2, LOC124903852, CASP9, DDI2, PLEKHM2, FBLIM1, SPEN, SPEN-AS1, ZBTB17, EPHA2, ENSG00000227959, CPLANE2, CROCCP3, RNU1-1, AL137802.2,
NBPF1, CROCCP2, BX284668.6, ENSG00000290122, SDHB, LINC01654, ENSG00000280222, IFFO2, UBR4, EMC1-AS1, MRTO4, EMC1, CAPZB, ENSG00000158747, MICOS10, MICOS10-DT, ENSG00000270136, TMCO4, PLA2G2F, PLA2G2C, LOC124903871, CAMK2N1, DDOST, SH2D5, AL663074.1,
HP1BP3, ALPL, RAP1GAP, LDLRAD2, ENSG00000283234, CDC42, ENSG00000285752, ZBTB40, LUZP1, ENSG00000289014, HTR1D, HNRNPR, TCEA3, E2F2, ID3, RPL11, PITHD1, ELOA-AS1, GALE, HMGCL, FUCA1, GRHL3, STPG1, NIPAL3, RCAN3,
NCMAP, ENSG00000264443, RPL26P8, SRRM1, MIR4425, SYF2, AL031432.4, ENSG00000284657, TMEM50A, MACO1, MAN1C1, SELENON, MTFR1L, AL020996.1, PAFAH2, TRIM63, PDIK1L, ZNF593, C1orf232, CNKSR1, SH3BGRL3, DHDDS, RPS6KA1, GPN2, NUDC,
KDF1, TRNP1, SLC9A1, TMEM222, SYTL1, MAP3K6, WASF2, AHDC1, STX12, AL020997.2, XKR8, AL512288.1, EYA3, ATP5IF1, ENSG00000290123, PHACTR4, TRNAU1AP, SNHG12, GMEB1, YTHDF2, ENSG00000289291, AL009181.1, PTPRU, AC092265.1, MATN1-AS1,
SERINC2, TINAGL1, ENSG00000229167, PEF1, ENSG00000235790, AC114488.3, AL354919.2, KHDRBS1, EIF3I, TMEM234, ENSG00000290045, MTMR9LP, HDAC1, AL109945.1, NHSL3, HPCA, TMEM54, RNF19B, ENSG00000278966, AK2, ZNF362, PHC2, ENSG00000233246, ZSCAN20, GJB3,
SMIM12, TMEM35B, ENSG00000284773, SFPQ, C1orf216, CLSPN, AGO4, AGO1, ADPRS, TRAPPC3, THRAP3, MNMIP1, EVA1B, STK40, ZC3H12A, LITATS1, MIR6732, SNIP1, CDCA8, MANEAL, UTP11, POU3F1, MIR3659HG, RRAGC, RRAGC-DT,
MYCBP, PPIEL, PABPC4, PPIE, BMP8B, LOC101929536, LINC02811, MYCL, MFSD2A, SMAP2, ZFP69B-DT, ZFP69, ZNF684, SCMH1, AC093151.8, GUCA2A, FOXJ3, RIMKLA, ZMYND12, PPCS, PPIH, YBX1, ENSG00000285728, SLC2A1, SLC2A1-DT,
EBNA1BP2, CFAP57, MIR6733, TMEM125, C1orf210, CDC20, CDC20-DT, ELOVL1, ENSG00000288772, HYI, HYI-AS1, KDM4A, ENSG00000284989, ARTN, ATP6V0B, ENSG00000285649, CCDC24, LOC107984948, DMAP1, TMEM53, ARMH1, RNU5D-1, RPS8, SNORD46, AL592166.1,
SNORD55, PLK3, RNU5E-6P, LINC01144, TOE1, MUTYH, AKR1A1, ENSG00000289407, GPBP1L1, KLHL27, POMGNT1, LRRC41, UQCRH, NSUN4, FAAH, MOB3C, EFCAB14, CYP4Z2P, CMPK1, FOXD2, LINC02808, FAF1, CDKN2C, ENSG00000290102, TTC39A
